# F16B12.6 (DUF7747 domain-containing protein)

Organism: Caenorhabditis elegans
Source: TransmiR v3, ChIP-seq

Level 1: binding at a predicted promoter (28):
- cel-mir-1829c
- cel-mir-1830
- cel-mir-1832a
- cel-mir-1833
- cel-mir-2216
- cel-mir-229
- cel-mir-239a
- cel-mir-249
- cel-mir-254
- cel-mir-354
- cel-mir-356a
- cel-mir-356b
- cel-mir-4812
- cel-mir-4816
- cel-mir-4924
- cel-mir-4927
- cel-mir-4929
- cel-mir-4936
- cel-mir-53
- cel-mir-5546
- cel-mir-5549
- cel-mir-60
- cel-mir-64
- cel-mir-65
- cel-mir-66
- cel-mir-799
- cel-mir-800
- cel-mir-8205

Level 2: binding at a promoter supported by high-throughput data (2):
cel-mir-51, cel-let-7
